Organism: Homo sapiens
Source: Rat Genome Database disease ontology annotations
Evidence codes: IAGP association of genotype and phenotype

Genes annotated directly (1):
- GABRG2 (gamma-aminobutyric acid type A receptor subunit gamma2): IAGP from ClinVar; IAGP from ClinVar PMID:11326275; IAGP from ClinVar PMID:11748509; 19 more

Disease: Childhood Absence Epilepsy 2
Identifier: DOID:9009061
Synonyms: ECA2
Parent terms: is a familial febrile seizures 8; is a childhood absence epilepsy
